Lung_not_cancer_Geraci01_39genes
Homo sapiens, GeneSigDB

SuppTable 2: Genes Differentially Regulated between Sporadic PPH and Familial PPH

Tissue: Lung not cancer
Study organism: Human
Platform: affy_HuGeneFL
Source paper: PMID 11282888, SuppTable21

Genes (34):
- A2M (alpha-2-macroglobulin)
- ARHGEF16 (Rho guanine nucleotide exchange factor 16)
- ATXN2L (ataxin 2 like)
- BPGM (bisphosphoglycerate mutase)
- CSNK1G2 (casein kinase 1 gamma 2)
- ENTPD1 (ectonucleoside triphosphate diphosphohydrolase 1)
- GNAI1 (G protein subunit alpha i1)
- H3-3B (H3.3 histone B)
- IDS (iduronate 2-sulfatase)
- IFNGR2 (interferon gamma receptor 2)
- INPP5J (inositol polyphosphate-5-phosphatase J)
- NOVA1 (NOVA alternative splicing regulator 1)
- PITPNA (phosphatidylinositol transfer protein alpha)
- RACK1 (receptor for activated C kinase 1)
- RGPD6 (RANBP2 like and GRIP domain containing 6)
- RORA (RAR related orphan receptor A)
- RPL11 (ribosomal protein L11)
- RPL12 (ribosomal protein L12)
- RPL18 (ribosomal protein L18)
- RPL21 (ribosomal protein L21)
- RPL27 (ribosomal protein L27)
- RPL28 (ribosomal protein L28)
- RPL6 (ribosomal protein L6)
- RPL9 (ribosomal protein L9)
- RPS15A (ribosomal protein S15a)
- RPS18 (ribosomal protein S18)
- RPS27A (ribosomal protein S27a)
- RPS3A (ribosomal protein S3A)
- RPS8 (ribosomal protein S8)
- RYK (receptor like tyrosine kinase)
- TFAP2C (transcription factor AP-2 gamma)
- TPR (translocated promoter region, nuclear basket protein)
- UBC (ubiquitin C)
- VAV1 (vav guanine nucleotide exchange factor 1)
